Organism: Xenopus laevis
Source: Alliance of Genome Resources disease annotations
Evidence codes: IEA electronic annotation

Associated genes (2):
- lmna.L (lamin A/C L homeolog): implicated via orthology, IEA based on LMNA (Hsa)
- lmna.S (lamin A/C S homeolog): implicated via orthology, IEA based on LMNA (Hsa)

Disease: congenital muscular dystrophy due to LMNA mutation
A congenital muscular dystrophy characterized by autosomal dominant inheritance that has material basis in heterozygous mutation in the LMNA gene on chromosome 1q22.
Identifier: DOID:0110640
Synonyms: congenital muscular dystrophy LMNA-related; L-CMD; Mdcl
Parent terms: is a congenital muscular dystrophy; is a autosomal dominant disease; is a Laminopathies
